Set: second
Species: Homo sapiens
Database: Harmonizome dataset GeneRIF Biological Term Annotations
Set type: biological term
Association: gene-biological term associations from literature-supported statements describing functions of genes
Measurement: association by literature curation

Genes (668):
ABCA4 ABCC6 ABCC8 ABCG1 ABL1 ACP1 ADAM12 ADAM22 ADAR ADIPOQ ADORA2B AFP AGTR1 AHR AIFM1 AKAP5 AKR1C3 ALKBH1 ALOX12B ALOXE3 AMACR AMBP AMH ANGPTL6 ANLN
AOC1 APC APLNR APOA4 APOBEC3F APOBEC3G APOC3 APP AQP5 AQP8 AR ARID3A ARMS2 ARRB1 ARX ASF1B ATL1 ATM ATP7A ATR ATRIP AURKA B2M B4GALNT1 BAG6
BAX BCL2 BCL2L11 BCL3 BCO1 BCR BDNF BIN1 BIRC5 BP33 BRCA1 BRCA2 BRD2 BRD4 BST1 BST2 C1GALT1 C1GALT1C1 CA1 CACNA1A CADPS2 CAMK2A CASK CASP6 CASP8
CASR CCL2 CCL26 CCNA1 CCR5 CCT2 CD1C CD38 CD4 CD55 CD72 CD81 CD9 CDAN1 CDH2 CDK1 CDK2 CDK5 CDKAL1 CDKN1A CDKN2A CDT1 CEBPA CENPA CEP290
CERKL CFH CFLAR CFTR CGAS CGB3 CHD5 CHD7 CHEK2 CHIA CHM CHMP6 CHRM3 CHRNA4 CLDN16 CLIP1 CLN3 CLOCK CMTR2 CNGA3 CNR2 COCH COL1A1 COL2A1 COL5A1
COL8A1 COL9A1 CPEB1 CPLX1 CPT2 CREBBP CRH CRHR1 CRP CRYAA CRYAB CRYGD CSRP3 CST3 CTBP1 CTTN CXCL10 CXCL11 CXCL8 CXCL9 CXCR1 CXCR2 CXCR3 CXCR4 CYB5R3
CYBB DAPK1 DCAF4L2 DCLRE1A DCN DDX6 DEFA1 DEFB4A DIABLO DICER1 DLG1 DLK1 DMBT1 DMD DNM1 DNM1L DNM2 DNMT3A DRD2 DRD3 DRD4 DTL DUSP1 DYSF EDN1
EDNRA EDNRB EEA1 EGF EGFR EIF4A1 EIF4E EIF4EBP1 EIF4G1 ENPP2 EPB41 EPCAM ERBB3 ERCC1 ERCC2 ERG ERVFRD-1 ESR1 ESR2 ETV6 EXPH5 EXT2 EYA1 EZR F10
F2 F3 F7 F8 F9 FAAH2 FABP1 FAM3B FANCI FAS FDPS FDX2 FES FGF1 FGF2 FGFR2 FGFR3 FGFR4 FHIT FHL1 FHL3 FILIP1L FKBP5 FKRP FLT1
FLT3 FOS FOXE1 FOXO4 FPR1 FSHB FURIN FZD4 G6PD GADD45G GAL GALNT1 GATA1 GBA1 GCH1 GCK GFM1 GGCX GHR GHRL GHSR GJA1 GJA3 GJB1 GJB2
GLRA1 GNAI1 GNE GOT1 GP1BA GPC5 GPI GPR50 GPT GSDMB GSDME GSK3B GSTA1 GSTA2 GSTA4 GSTM1 GSTO1 GSTP1 GSTT1 GTF2H4 HADHA HAS2 HBA2 HBD HBG1
HBG2 HCAR1 HDAC4 HERC5 HEXA HFE HHIP HLA-C HNF1A HNF1B HPGD HR HRH4 HSF1 HSP90AA1 HSPA8 HTATIP2 HTR1A HTR2A HTRA2 IFNG IFNL3 IFNLR1 IGF1 IGF2BP2
IGFBP1 IGFBP3 IGFBP6 IGH IKBKG IL10 IL10RB IL15 IL16 IL1B IL1R1 IL26 IL2RA IL4 IL6 IL7R IMPG2 INHA INSL3 INSR IQGAP1 IRAK1 IRAK3 ITGA5 IVL
JAG1 JUN KCNA4 KCNA5 KCNJ5 KCNN3 KCNQ2 KCNQ3 KDM5B KDR KERA KIR2DL3 KISS1R KIT KMT2A KMT2B KMT2C KMT2D KRAS KRT12 KRT17 LAMA2 LAMP2 LARGE1 LCA5
LDLR LGALS1 LGI1 LILRB3 LIPH LMF1 LMNA LMNB1 LOXHD1 LPAR6 LRP1 LRP5 LRRK2 LRTOMT LTA MAP3K2 MAPK1 MAPK3 MAPT MASP1 MAST3 MAVS MC1R MC4R MCFD2
MDM2 MECP2 MED12 MEF2A MEFV MELTF MEN1 MFN2 MGMT MIB1 MICB MIF MIR24-1 MLC1 MMP12 MMP8 MMP9 MSH6 MT-ATP6 MTHFD1 MTHFD1L MTHFR MTOR MUC1 MUTYH
MYC MYD88 MYL6B MYO15A MYOT NBN NECTIN4 NF1 NFKB1 NFKBIB NFKBIL1 NHERF1 NHERF2 NIPBL NLRP3 NOS1AP NOTCH1 NOTCH2 NOTCH3 NPHS2 NPM1 NPPB NPY NR5A1 NR5A2
NTN1 NTS OCLN OPA4 OPRK1 ORAI1 ORM1 OTUB1 P2RY4 PAPPA PARP1 PATL1 PAX5 PAX7 PBRM1 PCBP2 PCSK9 PDCD5 PDGFRA PDIA2 PECAM1 PEE1 PEX14 PEX7 PF4
PFN1 PGF PIGO PIGV PIK3CA PIK3CD PIK3CG PINK1 PKP4 PLCE1 PLG PLN PLP1 PMS2 POLR3B PON1 PORCN POSTN POU2F1 POU4F3 PPARA PPARGC1A PRCD PRDM1 PRDX3
PRKAR1A PRKCD PRKDC PRL PRLR PRNP PROKR2 PROM1 PROS1 PROZ PRPH2 PRPS1 PTGDS PTGER3 PTGFR PTGIR PTGS1 PTGS2 PTH PTK2B PTPN1 PTPN13 PTPRC PTX3 PYCARD
PYCR1 RAB33B RAB5A RAC1 RAD51 RAD52 RAD9A RAPGEF3 RAPGEF6 RARB RARRES2 RASGRF1 RB1 RBBP4 RBBP8 RBFOX3 RELN REN RET RETN RHCE RIPK1 ROBO3 ROR2 RPIA
RPL12 RPN2 RTN1 RUNX1 RUNX2 RYR1 S100A16 S100B S1PR3 SAA1 SALL4 SCAPER SCD5 SCN1A SCN4A SCN9A SCNN1B SCT SDHD SEC23B SELENON SEMA4D SERPINF1 SERPINF2 SERPING1
SH3BP2 SHBG SHH SIK3 SIRT1 SLC16A12 SLC26A3 SLC26A4 SLC2A4 SLC40A1 SLC44A2 SLC46A1 SLC4A1 SLC4A10 SLC6A3 SLC6A4 SLC6A5 SLC6A8 SLIT2 SMARCB1 SMN2 SMOC1 SMS SMTNL1 SNCA
SOCS2 SORBS2 SORD SOS1 SOX10 SOX9 SP1 SPAST SPG11 SPINT2 SRD5A1 SRSF3 SST SSTR2 STAT3 STAT5B STIM1 STING1 STK11 STUB1 SULT4A1 SUMO2 SYK TAC1 TACR1
TAF2 TBXA2R TCF3 TEK TENT5A TERT TEX28 TFAP2A TFPI TGFA TGFB1 TGFBI THADA THRA THRB TIMP3 TJP1 TKTL1 TLE1 TLR2 TLR3 TLR7 TNF TNFRSF13B TNFRSF1A
TNFRSF4 TNFSF13 TNFSF13B TNFSF15 TOP2A TP53 TP73 TPBG TPH2 TPM3 TPX2 TRAF1 TRAF6 TRD TRG TRIM21 TRIM25 TRIM5 TSHR TTN TYR UCHL1 UCP2 ULK1 USP25
VCX3A VDR VEGFA VEGFB VHL VIM VPS25 VRK1 VWF WAS WDR62 XCE XIAP XRCC3 YARS1 YWHAZ ZFYVE26 ZNF804A
